Organism: Gallus gallus
Source: miEAA, miRBase Seed family mature

microRNAs (1):
gga-miR-1733

microRNA set: UGGAUGG
